Organism: Mus musculus
Source: Gene Ontology annotations
Aspect: molecular function
Evidence codes: EXP inferred from experiment; IDA direct assay; IEA electronic annotation; ISO sequence orthology; ISS sequence or structural similarity

Genes annotated directly (4):
- Nudt10 (nudix hydrolase 10): enables, IDA PMID:12689335; IEA
- Nudt11 (nudix hydrolase 11): enables, IDA PMID:12689335; IEA; ISS
- Nudt3 (nudix hydrolase 3): enables, EXP PMID:15212765; IEA; ISS; ISO
- Nudt4 (nudix hydrolase 4): enables, IEA; ISS; ISO

GO term: diphosphoinositol-polyphosphate diphosphatase activity
Catalysis of the reaction: diphospho-1D-myo-inositol polyphosphate + H2O = 1D-myo-inositol polyphosphate + phosphate.
Identifier: GO:0008486
Synonyms: diphospho-myo-inositol-polyphosphate diphosphohydrolase activity; diphosphoinositol polyphosphate phosphohydrolase activity; diphosphoinositol-polyphosphate phosphohydrolase activity
Parent terms: is a pyrophosphatase activity
Child terms with annotated genes: inositol diphosphate tetrakisphosphate diphosphatase activity (2); inositol bisdiphosphate tetrakisphosphate diphosphatase activity (2); inositol diphosphate pentakisphosphate diphosphatase activity (4)
